microvillus organization
Homo sapiens, Harmonizome dataset GO Biological Process Annotations 2015

A process that is carried out at the cellular level which results in the assembly, arrangement of constituent parts, or disassembly of a microvillus, a thin cylindrical membrane-covered projection on the surface of a cell. (Gene Ontology, GO_0032528)

Link: http://amigo.geneontology.org/amigo/term/GO:0032528
Set type: biological process

Genes (18):
- EZR (ezrin)
- FXYD5 (FXYD domain containing ion transport regulator 5)
- GLDN (gliomedin)
- KLF5 (KLF transcription factor 5)
- MAP4K4 (mitogen-activated protein kinase kinase kinase kinase 4)
- MINK1 (misshapen like kinase 1)
- MYO1A (myosin IA)
- NHERF1 (NHERF family PDZ scaffold protein 1)
- RAP1A (RAP1A, member of RAS oncogene family)
- RAP1B (RAP1B, member of RAS oncogene family)
- RAP2A (RAP2A, member of RAS oncogene family)
- RAP2B (RAP2B, member of RAS oncogene family)
- RAP2C (RAP2C, member of RAS oncogene family)
- RAPGEF2 (Rap guanine nucleotide exchange factor 2)
- RAPGEF6 (Rap guanine nucleotide exchange factor 6)
- RDX (radixin)
- STK26 (serine/threonine kinase 26)
- TNIK (TRAF2 and NCK interacting kinase)
